# telomere capping

Organism: Schizosaccharomyces pombe
Source: Gene Ontology annotations
Aspect: biological process
Evidence codes: IBA biological aspect of ancestor; IDA direct assay; IEA electronic annotation; IGI genetic interaction; IMP mutant phenotype; NAS non-traceable author statement

A process in which telomeres are protected from degradation and fusion, thereby ensuring chromosome stability by protecting the ends from both degradation and from being recognized as damaged DNA. May be mediated by specific single- or double-stranded telomeric DNA binding proteins.

Genes annotated directly (8):
- ccq1 (shelterin complex HEAT repeat subunit Ccq1): involved in, IGI with poz1 PMID:18535244; NAS PMID:18535244
- pot1 (shelterin complex subunit Pot1): involved in, IDA PMID:15637058; IMP PMID:17715303; NAS PMID:18535244; IBA
- poz1 (protein Poz1): involved in, IGI with ccq1 PMID:18535244; NAS PMID:18535244; IMP PMID:29160296
- rap1 (telomere-binding protein Rap1): involved in, NAS PMID:18535244; IMP PMID:23133674; IMP PMID:26063574
- stn1 (telomere cap complex subunit Stn1): involved in, IMP PMID:17715303; IDA PMID:29774234
- taz1 (telomere length regulator): involved in, NAS PMID:18535244; IMP PMID:23133674; IMP PMID:26088418
- ten1 (telomere cap complex subunit Ten1): involved in, IMP PMID:17715303; IDA PMID:29774234; IEA
- tpz1 (telomere-protecting protein): involved in, IGI with pot1 PMID:18535244; NAS PMID:18535244; IEA

Complexes and other annotated entities (2):
- Shelterin complex: involved in, NAS PMID:18535244
- CST complex: involved in, IDA PMID:29774234

Identifier: GO:0016233
Synonyms: telomere end protection
Parent terms: is a telomere maintenance
Child terms with annotated genes: protection from non-homologous end joining at telomere (2)
